Set: pulmonary immaturity
Species: Homo sapiens
Database: Harmonizome dataset DISEASES Text-mining Gene-Disease Association Evidence Scores
Set type: disease
Association: gene-disease associations from automated text-mining of biomedical literature
Measurement: association by text-mining

Genes (18):
- MAPK4 (mitogen-activated protein kinase 4)
- CEBPB (CCAAT enhancer binding protein beta)
- MAPK6 (mitogen-activated protein kinase 6)
- SFTPB (surfactant protein B)
- SFTPC (surfactant protein C)
- SFTPD (surfactant protein D)
- SCGB1A1 (secretoglobin family 1A member 1)
- CYP1B1 (cytochrome P450 family 1 subfamily B member 1)
- NPR1 (natriuretic peptide receptor 1)
- GUCY2C (guanylate cyclase 2C)
- AHR (aryl hydrocarbon receptor)
- CYP1A1 (cytochrome P450 family 1 subfamily A member 1)
- TRH (thyrotropin releasing hormone)
- NPPA (natriuretic peptide A)
- VCAM1 (vascular cell adhesion molecule 1)
- DNAH8 (dynein axonemal heavy chain 8)
- SERPINC1 (serpin family C member 1)
- TNF (tumor necrosis factor)
